Organism: Mus musculus
Source: miEAA, miRTarBase mature

microRNAs (16):
mmu-miR-190a-5p mmu-miR-190b-5p mmu-miR-26a-5p mmu-miR-297b-3p mmu-miR-362-5p mmu-miR-466a-3p mmu-miR-466b-3p mmu-miR-466c-3p mmu-miR-466d-3p mmu-miR-466e-3p mmu-miR-466n-3p mmu-miR-466p-3p mmu-miR-467g mmu-miR-5098 mmu-miR-669f-3p mmu-miR-669m-3p

microRNA set: Zfp608
